L-glutamate transmembrane transporter activity
Drosophila melanogaster, Gene Ontology annotations

Enables the transfer of L-glutamate from one side of a membrane to the other. L-glutamate is the anion of 2-aminopentanedioic acid.

Identifier: GO:0005313
Parent terms: is a dicarboxylic acid transmembrane transporter activity; is a acidic amino acid transmembrane transporter activity; is a L-amino acid transmembrane transporter activity
Child terms with annotated genes: high-affinity L-glutamate transmembrane transporter activity (3); L-glutamate:proton antiporter activity (1)
Aspect: molecular function
Evidence codes: IBA biological aspect of ancestor; IDA direct assay; IEA electronic annotation; ISA sequence alignment

Genes annotated directly (6):
- GC1 (Glutamate Carrier 1): enables, IBA
- GC2 (Glutamate Carrier 2): enables, IBA
- Eaat1 (Excitatory amino acid transporter 1): enables, IDA PMID:10635574; IDA PMID:10704415; IDA PMID:9664622; IBA
- aralar1 (aralar1): enables, IBA; IEA
- MFS9 (Major Facilitator Superfamily Transporter 9): enables, IDA (part of L-glutamate transmembrane transport; part of neurotransmitter loading into synaptic vesicle; occurs in synaptic vesicle membrane) PMID:38127757
- VGlut (Vesicular glutamate transporter): enables, IBA; ISA PMID:15548661; ISA PMID:16378756

Shown not to apply (1):
- Eaat2 (Excitatory amino acid transporter 2): enables, IDA PMID:15611131

Further genes annotated to more specific terms (1):
dmGlut
